# somite 13 dermomyotome

Organism: Mus musculus
Source: Alliance of Genome Resources curated wild-type expression
Aspect: anatomical structure

Genes expressed here (1):
- Myf6 (myogenic factor 6): (TS15, immunohistochemistry) PMID:7929574

Identifier: EMAPA:16438
Parent terms: part of somite 13; part of trunk dermomyotome
